Organism: Homo sapiens
Source: Harmonizome dataset GO Cellular Component Annotations 2015
Set type: cellular component

Genes (44):
- POLR2F (RNA polymerase II, I and III subunit F)
- POLR3K (RNA polymerase III subunit K)
- POLR1A (RNA polymerase I subunit A)
- POLR2E (RNA polymerase II, I and III subunit E)
- POLR3B (RNA polymerase III subunit B)
- RPRD1B (regulation of nuclear pre-mRNA domain containing 1B)
- POLR1F (RNA polymerase I subunit F)
- POLR2G (RNA polymerase II subunit G)
- POLR2I (RNA polymerase II subunit I)
- PPARGC1A (PPARG coactivator 1 alpha)
- POLR2K (RNA polymerase II, I and III subunit K)
- CRCP (CGRP receptor component)
- POLR1E (RNA polymerase I subunit E)
- POLR1C (RNA polymerase I and III subunit C)
- POLR2J (RNA polymerase II subunit J)
- POLR2L (RNA polymerase II, I and III subunit L)
- RPRD2 (regulation of nuclear pre-mRNA domain containing 2)
- POLR2H (RNA polymerase II, I and III subunit H)
- POLR3D (RNA polymerase III subunit D)
- ZNF768 (zinc finger protein 768)
- POLR3F (RNA polymerase III subunit F)
- CHD6 (chromodomain helicase DNA binding protein 6)
- POLR2M (RNA polymerase II subunit M)
- MYO6 (myosin VI)
- POLR2D (RNA polymerase II subunit D)
- POLR2B (RNA polymerase II subunit B)
- POLR1H (RNA polymerase I subunit H)
- ERCC5 (ERCC excision repair 5, endonuclease)
- POLR3GL (RNA polymerase III subunit GL)
- URI1 (URI1 prefoldin like chaperone)
- RECQL5 (RecQ like helicase 5)
- POLR1B (RNA polymerase I subunit B)
- POLR1G (RNA polymerase I subunit G)
- CCNC (cyclin C)
- POLR3G (RNA polymerase III subunit G)
- POLR3H (RNA polymerase III subunit H)
- RPAP2 (RNA polymerase II associated protein 2)
- POLR3C (RNA polymerase III subunit C)
- POLR2A (RNA polymerase II subunit A)
- RPRD1A (regulation of nuclear pre-mRNA domain containing 1A)
- POLR1D (RNA polymerase I and III subunit D)
- POLR3A (RNA polymerase III subunit A)
- POLR2C (RNA polymerase II subunit C)
- CCNQ (cyclin Q)

Set: nuclear dna-directed rna polymerase complex
A protein complex, located in the nucleus, that possesses DNA-directed RNA polymerase activity. (Gene Ontology, GO_0055029)
Link: http://amigo.geneontology.org/amigo/term/GO:0055029
